Organism: Mus musculus
Source: CellMarker 2.0
Tissue: Muscle
Condition: normal

Marker genes (3):
- Mbp (myelin basic protein): experiment (PMID 34341534)
- Mpz (myelin protein zero): experiment (PMID 34341534)
- Plp1 (proteolipid protein (myelin) 1): experiment (PMID 34341534)

Cell type: Neuron, Muscle
Cell Ontology: CL:0000540
Papers: Computational reconstruction of the signalling networks surrounding implanted biomaterials from single-cell transcriptomics. Nature biomedical engineering 2021 (PMID 34341534)
